Organism: Drosophila melanogaster
Source: Gene Ontology annotations
Aspect: biological process
Evidence codes: IMP mutant phenotype

Genes annotated directly (1):
- ssp2 (short spindle 2): involved in, IMP PMID:26668329

GO term: spindle attachment to meiosis I kinetochore
The cellular process in which spindle microtubules become physically associated with the proteins making up the kinetochore complex in meiosis I. During meiosis I sister kinetochores are lying next to each other facing the same spindle pole and monopolar attachment of the chromatid to the spindle occurs.
Identifier: GO:0051455
Synonyms: attachment of spindle microtubules to kinetochore involved in homologous chromosome segregation; attachment of spindle microtubules to kinetochore involved in meiosis I
Parent terms: is a attachment of meiotic spindle microtubules to kinetochore; part of meiotic metaphase I homologous chromosome alignment
